# STT3A-congenital disorder of glycosylation

Organism: Homo sapiens
Source: GenCC gene-disease validity submissions

Genes (1):
- STT3A (STT3 oligosaccharyltransferase complex catalytic subunit A): moderate (autosomal recessive, Ambry Genetics); moderate (autosomal recessive, ClinGen) PMID:19167329 PMID:23842455; strong (autosomal recessive, Labcorp Genetics (formerly Invitae)) PMID:23842455 PMID:28424003; supportive (autosomal recessive, Orphanet) PMID:23842455; 2 more

Identifier: MONDO:0014270
